# Western equine encephalitis

Organism: Homo sapiens
Source: Enrichr library Jensen DISEASES
Set type: genes associated with a disease
Resource: http://diseases.jensenlab.org/

Genes (10):
EDIL3, ERF, KLHL41, PRNT, PRSS57, PXK, SENP8, SH2D3A, SH2D3C, WEE2
